Organism: Homo sapiens
Source: miEAA, miRWalk GO mature

microRNAs (18):
- hsa-miR-106b-5p
- hsa-miR-375-3p
- hsa-miR-335-5p
- hsa-miR-98-5p
- hsa-miR-124-3p
- hsa-miR-21-5p
- hsa-miR-1227-3p
- hsa-miR-103a-3p
- hsa-miR-17-5p
- hsa-let-7b-5p
- hsa-miR-93-5p
- hsa-miR-26b-5p
- hsa-miR-320a-3p
- hsa-miR-148b-3p
- hsa-miR-324-5p
- hsa-miR-16-5p
- hsa-miR-1260b
- hsa-miR-7-5p

microRNA set: GO0005267 potassium channel activity
